# inositol phosphate-mediated signaling

Organism: Homo sapiens
Source: Harmonizome dataset GO Biological Process Annotations 2023
Set type: biological process
Association: gene-biological process associations from curated gene annotations
Measurement: association by literature curation

Any intracellular signal transduction in which the signal is passed on within the cell via an inositol phosphate. Includes production of the inositol phosphate, and downstream effectors that further transmit the signal within the cell. Inositol phosphates are a group of mono- to poly-phosphorylated inositols, and include inositol monophosphate (IP), inositol trisphosphate (IP3), inositol pentakisphosphate (IP5) and inositol hexaphosphate (IP6). (Gene Ontology, GO_0048016)

Genes (20):
- LACRT (lacritin)
- ADGRB2 (adhesion G protein-coupled receptor B2)
- PPP3CA (protein phosphatase 3 catalytic subunit alpha)
- NMUR2 (neuromedin U receptor 2)
- PPP3R1 (protein phosphatase 3 regulatory subunit B, alpha)
- EDN3 (endothelin 3)
- EDN2 (endothelin 2)
- DHX8 (DEAH-box helicase 8)
- GPR62 (G protein-coupled receptor 62)
- PLCE1 (phospholipase C epsilon 1)
- INPP5A (inositol polyphosphate-5-phosphatase A)
- NFATC4 (nuclear factor of activated T cells 4)
- NMUR1 (neuromedin U receptor 1)
- NFATC3 (nuclear factor of activated T cells 3)
- PPP3CB (protein phosphatase 3 catalytic subunit beta)
- NFATC2 (nuclear factor of activated T cells 2)
- NFAT5 (nuclear factor of activated T cells 5)
- PPP3CC (protein phosphatase 3 catalytic subunit gamma)
- NFATC1 (nuclear factor of activated T cells 1)
- EDN1 (endothelin 1)

Link: http://amigo.geneontology.org/amigo/term/GO_0048016
